# MLL-HCF complex

Organism: Homo sapiens
Source: Harmonizome dataset CORUM Protein Complexes
Set type: protein complex
Association: protein-protein complex associations from curated complexes
Measurement: association by literature curation

Genes (7):
MEN1, ASH2L, SERPIND1, KMT2A, WDR5, HCFC1, RBBP5

Link: http://mips.helmholtz-muenchen.de/genre/proj/corum/complexdetails.html?id=1256
